# dendrite development

Organism: Sus scrofa
Source: Gene Ontology annotations
Aspect: biological process
Evidence codes: IBA biological aspect of ancestor; IEA electronic annotation; ISS sequence or structural similarity

The process whose specific outcome is the progression of the dendrite over time, from its formation to the mature structure.

Genes annotated directly (2):
- APP (amyloid beta precursor protein): involved in, ISS
- GHRL (ghrelin and obestatin prepropeptide): involved in, ISS

Genes annotated directly: involved in, IEA (6):
- PRICKLE1 (prickle planar cell polarity protein 1)
- GPR37 (G protein-coupled receptor 37)
- MPDZ (multiple PDZ domain crumbs cell polarity complex component)
- FLRT1 (fibronectin leucine rich transmembrane protein 1)
- TRAPPC4 (trafficking protein particle complex subunit 4)
- CD3E (CD3 epsilon subunit of T-cell receptor complex)

Genes annotated directly: involved in, IBA (8):
SCARF1, NTN1, MAP1B, NTN5, MAP1S, LST1, MAP1A, NTN3

Further genes annotated to more specific terms (24):
- ABITRAM (actin binding transcription modulator)
- BTBD3 (BTB domain containing 3)
- CAMK2A (calcium/calmodulin dependent protein kinase II alpha)
- CDC42 (cell division cycle 42)
- CHRNA7 (cholinergic receptor nicotinic alpha 7 subunit)
- CTNND2 (catenin delta 2)
- DOCK10 (dedicator of cytokinesis 10)
- EPHB1 (EPH receptor B1)
- EPHB2 (EPH receptor B2)
- EPHB3 (EPH receptor B3)
- MAP2 (microtubule associated protein 2)
- MAP6 (microtubule associated protein 6)
- MAPK8IP2 (mitogen-activated protein kinase 8 interacting protein 2)
- MEF2A (myocyte enhancer factor 2A)
- NRP1 (neuropilin 1)
- PTN (pleiotrophin)
- SDC2 (syndecan 2)
- SHANK1 (SH3 and multiple ankyrin repeat domains 1)
- SLC12A5 (solute carrier family 12 member 5)
- SRGAP2 (SLIT-ROBO Rho GTPase activating protein 2)
- TAOK2 (TAO kinase 2)
- TMEM106B (transmembrane protein 106B)
- WNT7A (Wnt family member 7A)
- ZNF365 (zinc finger protein 365)

Identifier: GO:0016358
Parent terms: is a neuron projection development; is a anatomical structure development
Child terms with annotated genes: dendrite regeneration (1); dendrite morphogenesis (20); dendritic spine development (12); basal dendrite development (2)
